Set: prostate
Species: Mus musculus
Database: Enrichr library Mouse Gene Atlas
Set type: genes expressed above or below average in a tissue or tissue sample
Resource: http://biogps.org/downloads/

Genes (329):
Bmpr1b, Nrip1, Pced1a, Slc25a29, Prlr, 1810019D21Rik, Qtrt1, Wfdc3, Tfap2a, Cdc50b, Slc30a7, Ephb6, 5033404E19Rik, Elmo3, Tmem234, Dach2, Ago4, D930020B18Rik, Tspan7, Gm15506, Myh8, Myo5c, 0610033M10Rik, 2310079G19Rik, Msmb,
Chid1, Ccdc127, Ezr, Acot6, Rnf186, Uso1, Khdrbs1, Rab39b, Zbtb10, Vmac, Uggt1, 6530411M01Rik, Arcn1, Dtd2, Yeats2, Foxa1, Amd1, C2cd4b, A130010J15Rik, Pla2g12a, Hacd2, Odam, Isoc2b, Yipf2, Sec16a,
Zfp703, Piezo2, Ube2v2, Slc1a5, Ufm1, Wif1, Spdef, Timp4, Herpud1, Tmem248, Svs4, Ift20, Gorasp1, 9530020O07Rik, 9130008F23Rik, Vps33b, Dcaf12l1, Sp8, Ap1g1, Hoxa11os, 4930431P19Rik, Man2a1, Pmm2, Liph, Rnf185,
Lamc2, Med22, 4833428M15Rik, Six4, Grhl1, Slc45a3, Defb10, Tac4, Dnajc10, Sdf2l1, 2700046A07Rik, Svs6, LOC100503186, Tm9sf3, Cdpf1, Fam240b, D030018L15Rik, Card14, Nucb1, Dach1, Arfip2, Smim14, Slco4c1, Galnt18, Umad1,
Cbr2, Slc9a2, Col6a5, Asrgl1, Azgp1, Mt2, Lrrc26, Ano1, 4933427D06Rik, Zfp661, P2rx6, Tmem183a, Araf, Phc3, Lratd2, Yipf6, Catsperd, 5430402E10Rik, Trim2, Erp44, 9530002B09Rik, Tmed3, Zfp652, Nsmce3, Cutal,
A4galt, Defb1, Mcee, Trp53bp2, Parp6, Slc35f5, Sec11c, Spink1, Cdc42bpg, Lrrc52, Pdlim2, Gfus, Blzf1, Akap17b, Smr2, Cilk1, Kcnk1, Usp16, Mmgt2, Prom2, Rnf103, Gdpd1, A130019P10Rik, AU020094, Tspan1,
Ctns, Gne, Arfgap3, Ctnnal1, Fcsk, Selenos, Tcta, Slc26a4, AI848100, Rab11fip1, Pdlim1, LOC100504549, Il17re, LOC641050, Panct2, Tmed5, Abo, Prol1, Nxpe4, Bhlha15, Agtr1a, Tpd52l1, 4833419E13Rik, Nkx3-1, Gpd1,
Mlph, Kcnk3, AW011738, Fkbp5, Gspt2, Pknox2, Aldh3a2, Mims2, Depdc5, Spink5, Casz1, Angptl7, Adi1, Ergic1, Pawr, Bik, Slc2a12, Cmtm8, Gm4013, Dcxr, Snd1, BC017612, Eif4ebp2, Ccbe1, Limk2,
Zfyve27, Cab39l, Pdgfd, Izumo4, Nucb2, Serinc3, Slc12a2, E130308A19Rik, Paip2b, Cdk19, Pgrmc2, Golgb1, Ceacam2, Gigyf2, LOC100503157, Plcd4, Pgap2, Hdac9, Krtap17-1, Mthfd2l, Ttll10, Tram1, Fuca1, Rrm2b, Chka,
Tcaf2, Sft2d2, Nudt22, Trpv6, Tesk2, Upk1a, Zfp865, Rab15, Cldn10, Dnajc3, Pigt, 9130015G15Rik, Prdx6, Rmnd5a, Hhip, AI646023, 4732496C06Rik, Erlec1, Foxf2, Cdcp3, Nr4a2, Ap1m2, 6530406A20Rik, Mpped2, Slc6a2,
Mcc, Svs5, F8a, LOC100503562, C030010L15Rik, Slc5a9, Hoxd13, Rcn2, Irf2, Slc7a4, Ddi2, Acot2, A4gnt, Sel1l3, Tbx3, Mat2a, Rabepk, Arrdc1, LOC100504604, Copz2, Papss2, Pggt1b, Alg11, 1600014C23Rik, C85403,
Eda, Pate4, Traf3ip2, 2310043L19Rik, Elapor1, Pbsn, BC003331, 2900052L18Rik, Hoxb13, Ehf, Naip6, Rab3d, Mme, Acrbp, Slc67a2, Pate14, Srpra, Dnase1l2, Spin2-ps2, Sp5, Ntaq1, Lrrc31, Lima1, Srp9, Abca5,
Particl, Ufl1, Cnot11, Tgm4, Stc1, Pxylp1, Arg2, Stx5a, Naxd, Per3, Pwwp2b, Sgpp1, Atp2c2, Snx13, Ndor1, Arhgef5, Mbtps1, Hoxb7, D630039A03Rik, Ddost, Gstt3, Fam3a, Zfp697, Tmem167b, Semg1,
Spint2, Entrep2, Spinkl, Atp6v1c2
